Organism: Danio rerio
Source: Alliance of Genome Resources curated wild-type expression
Aspect: zebrafish anatomy

Genes expressed here (2):
- tek (TEK tyrosine kinase, endothelial): (Hatching:Long-pec, RNA in situ) PMID:23184941
- fli1 (Fli-1 proto-oncogene, ETS transcription factor): (Pharyngula:Prim-5, RNA in situ) PMID:11861480

Further genes annotated to more specific terms (2):
- cemip2 (cell migration inducing hyaluronidase 2)
- kdrl (kinase insert domain receptor like)

Structure: vascular sprouts
Portion of vessel wall that extends to form a new vessel.
Identifier: ZFA:0005559
Parent terms: is a portion of tissue; part of vasculature
Child terms with annotated genes: angiogenic sprout (3)
